Organism: Rattus norvegicus
Source: miEAA, GO Annotations indirect mature

microRNAs (2):
rno-miR-351-3p, rno-miR-146a-5p

microRNA set: regulation of immunoglobulin production (GO:0002637)
